# intermediate stratum of Ist

Organism: Mus musculus (genes given as human orthologs)
Source: Harmonizome dataset Allen Brain Atlas Adult Mouse Brain Tissue Gene Expression Profiles
Set type: tissue
Association: gene-tissue associations by differential expression of gene across tissues
Measurement: gene expression by in situ hybridization

High expression (590):
IFTAP, OAS2, ZNF551, UTP11, NHEJ1, EMILIN1, C19orf38, APOH, TRPM8, IPMK, PHTF1, COL1A2, FKBP8, CLEC4M, ADGRG6, HPSE, PCGF3, PARP12, RAD54B, NEK3, PTH2R, RHOBTB1, TAMM41, C3AR1, NR6A1,
SCO1, NCBP3, EIF4A2, ANKRD44, PCDHGB3, CSF3R, LOC100129520, LRCOL1, XAF1, TSPO2, MMS22L, CFL1, TNFRSF13C, POF1B, CHGB, KCNQ1, GIGYF2, TUBGCP4, NAE1, COPG1, PTPN21, GJA5, UBE2C, TBL3, THOC1,
PNN, ZNF212, RHBDL2, DHX35, USP18, ZBTB44, KCNK15, GSTCD, UPK1A, MAGEA10, TSEN2, CRYGB, ARL9, PCDHGB5, ZNRF4, PXK, MGAT3, POU4F2, CERS2, FHIT, RGS9BP, MSH4, RPP25, KIF22, NSMCE2,
SOCS4, UBD, RAD21, IL38, NUDT2, MEX3C, IQCF5, FBXW5, EIF2B1, FAM181B, S100A1, UPK2, ANKRD16, LRIF1, TAF3, ERH, GPR68, FKBP10, TCF7L1, MAP3K14, METTL16, NEK2, EN2, COL18A1, ATP2B3,
RINT1, MYF6, TACR2, AP5B1, SUN3, ACTN2, MROH9, ITFG1, UBR7, LRRC19, KRT79, ANTXR2, PRKD1, C6orf120, HIGD1A, BTBD6, NSUN4, LTBP4, MED1, CWF19L2, S100A3, PFDN4, STC2, C5orf46, STRA13,
KPNA4, PEG3, ZMYM1, DRD5, MRC2, TSLIG2, CITED1, SUN5, PALM3, NID1, KRT39, TOP1MT, ARK2N, LRIG3, FOXR2, CIP2A, PRR16, INKA1, ANKRD53, CALCB, FRAT2, ATXN7, ZNF219, RUNDC3B, ZFHX4,
IRX1, DESI1, MUSTN1, HERC2, CCSER2, VSIG10L, TMEM174, IL18R1, LYZL1, TRIM60, PHLDA1, ZNF646, MMP21, HEPACAM, KLF11, ZNF266, PTHLH, HTRA4, PRDM11, ARMH1, GBGT1, SERPINB7, ZNF583, KLHDC7A, CECR2,
LYG1, MCOLN3, UGDH, RAB3GAP1, SLC46A3, NKAIN1, CCDC6, ENAM, NUFIP2, RND3, ATPSCKMT, SCRG1, SLC6A20, MRPL44, SF3B4, TERF2IP, MCM5, PALLD, NINL, MIPOL1, TEP1, PTPRC, PAOX, CATSPERG, FTO,
ERMARD, GRK6, LPO, PAX7, NHLRC3, WASHC3, PHACTR3, DPYS, PAQR5, PRKAG3, SEMA7A, GGPS1, HUS1, SUGT1, BOLL, VEGFA, IFNGR2, VSIG8, KIF27, SAMD4A, OR51D1, HACL2, CENPI, EXPH5, TRAM1L1,
UFM1, TOGARAM1, MRGPRX1, ZKSCAN1, BCL6B, PLA2G4E, SYCP1, COMMD7, MBD3L1, SULT6B1, AIP, CCDC120, MYL2, CADM3, LEMD2, SEPTIN14, STX18, HAAO, OR8I2, RBM8A, UBXN2A, THRAP3, RPS20, PLXDC1, PDCD2L,
ACSBG1, CPXM2, CD300A, RLIG1, C15orf40, RC3H1, RRP1B, CRISPLD2, CTR9, AK1, ITGB7, WDFY2, PKLR, EPB41L4A, TJP2, RSBN1, TBXA2R, CFAP119, RNF14, ZMAT1, CYTH4, LHPP, LSM2, CALML5, SPATA46,
PSMD6, TMEM82, SERPINB13, ORAI3, ZNF569, S100A6, STOX2, RPE65, ZNF397, PREPL, CATSPERD, ADNP, TEX56P, TNKS, CD37, SVEP1, TRNAU1AP, CHRDL1, WNT3A, GCGR, KITLG, OR13D1, GOPC, TBPL2, HEATR3,
SLC25A26, MYL9, TMEM131L, CA7, PHLDB1, STK35, LRIG1, EFNA2, AP5Z1, TSEN15, ZFP28, ARPC5L, SLC38A11, RGS10, PDE11A, STON1, ZBTB12, PTPRM, ITPRIPL2, PDXP, SERPINF2, GJD3, BMX, SYT5, RP1,
PTH, SUPT4H1, FITM1, TXK, GGH, RIPOR3, ZDHHC11, ELOVL1, ASPN, BLNK, TTPA, ROBO3, WIPI1, ABHD15, LRRC1, TRMT44, DIPK2A, TIMP4, CCDC77, GRSF1, ZFHX3, FGF21, CENATAC, C11orf86, CRYBB1,
SPIDR, WNT5B, TAF4B, KLF15, SHROOM4, GPAA1, COL4A5, CGRRF1, SRPRA, C6orf118, UGT2A3, UBE2L6, CNBD2, NHLRC2, TUFT1, LCN2, S1PR4, CR1L, GAREM2, NFE2L3, LILRA5, DECR1, SP6, SOD1, SLC45A4,
TNFRSF13B, C6orf47, BARX1, IL10RA, TMEM260, PIGN, NCAPH, KCNJ2, UFD1, FGFR2, ZNF454, PEDS1, PAQR6, MRI1, PLCB3, UGT2B17, LGALS4, MYDGF, DPY19L4, AIRIM, KRT27, LHX1, ITIH2, MRPL1, LRRC75B,
DMAP1, LDLRAD3, TKFC, ASPG, PAQR7, ELP4, MMP27, EEF1AKMT1, CPM, ACOT2, SP110, OTOP3, KCNJ10, ERRFI1, LYPD5, VWF, CIMAP2, TUBB3, SOS1, TFAP2C, ZFYVE21, LIPK, XCR1, CLMP, H2AJ,
MYBPC3, DYRK1A, DTNB, PLAG1, TMEM267, PALM2AKAP2, SLX4IP, CKLF, VTN, FAM162B, KANSL3, GRID2, ARFGEF1, TMEM95, OPTC, PCYT2, NLRC3, TEX13A, PHF12, PLAT, SBF1, RARS2, EIF3E, FILIP1L, NEUROD1,
TMEM216, BFSP1, EMID1, NOX4, WNK4, CSAD, APPL2, SALL2, CARD11, S1PR2, OR51A7, NPNT, PTGIS, GNG13, H2BC18, USP42, RALGDS, LBH, CRYBG3, ODF2, FER1L5, GPR39, BANF1, ME1, ATN1,
ZMIZ1, CST8, SIN3A, PCP2, MORN2, LRP1, FGF7, NEUROD4, CGNL1, HEATR5A, IKZF4, GPX4, POM121L2, ABRAXAS1, FIRRM, RBM48, SPATS2L, KCTD4, TMEM132C, RHOBTB3, IRX3, FZD1, LOC100507656, ENTPD7, CASQ2,
LGI4, MCAT, WDR54, GLP2R, ZBTB46, CARNS1, HBEGF, CEP76, FAR2, SLC25A53, DOCK5, RPS6KA1, ASTN2, ICAM2, DUOX1, CAVIN3, FAM221B, GRIK4, RAB10, KCNK5, CEP295NL, MTA3, INPP5A, OR2AG1, UPP1,
PAX5, CCPG1, ABO, KPTN, POGK, PTPRE, RPS4Y1, PLCE1, KLK10, CHD4, MAP7, ARHGAP31, NIPAL1, CFAP184, NEK4, TRIM45, NUP42, APOBEC2, ARID4A, KIF3A, SYNDIG1, DRAXIN, KCTD11, STK24, LRP2BP,
SLC66A2, SIRT2, CD14, TBX4, TPST1, NANOS3, ADAMTS4, PTPRR, ATP2A3, ALLC, RNASEH2B, FAM151B, ZCWPW2, FHIP2A, TRMT10C, GFOD2, ITIH4, ANGPTL3, PCDHGA12, TREML1, MLPH, ELL, SLC4A4, MTSS1, HOXA5,
PKP3, SPAM1, COL1A1, DGKA, TADA1, PAN2, B4GALT2, ANKK1, METAP2, C5AR2, MFNG, USP36, PPP1R14A, VGLL1, SLC9A3

Low expression (489):
SLC10A1, SLC25A32, CD46, ITGA1, MIOS, CETN3, NR2C2AP, SALL3, PCDH9, TTLL10, TMEM121, F13A1, CRPPA, OR6N1, SPN, COQ8B, PPP1CA, DDIT4L, SLC35B3, SMIM23, FARS2, LYPD3, PRKAB1, ARL6, LRRC57,
PTGS2, FAM53A, HSF2, VKORC1, ABCB4, ADAMTS6, KIF18A, ASF1B, CAPG, GRHL2, EXOC7, SYDE2, H3C15, CCDC54, PHOX2A, BCL3, CFAP65, SEC16A, TBC1D32, SPAG6, NEK5, KPRP, C22orf23, BRIP1, THUMPD1,
P2RX2, RNF121, ILKAP, RAVER1, SLC75A1, B3GNT3, LSM1, AZIN1, ASH1L, TBC1D10C, TM7SF2, CUL5, GUCY1B1, TAB2, ZNF799, LILRB3, RABGAP1L, OR10V1, LOC100130301, ZW10, TIPARP, MIER2, CCDC134, ZC3H12B, CENPN,
TMEM209, CD300LG, SRD5A3, CTDP1, KLHL32, RPL30, UTP18, TOR4A, TRAK2, SLC26A2, DPEP2, TIGD4, NIN, OR10Q1, DPY19L1, WDR17, PRAP1, ZNF790, LEFTY2, GPRIN2, TMEM54, LRP2, ZNF593, LOXL3, TAF12,
COL6A6, ALG9, AARSD1, EOMES, COLEC10, SLC35D2, SMG8, CCNL1, GALNT16, EDEM1, SCN7A, SAMD4B, C10orf71, ISY1-RAB43, GAS2L1, ADORA2A, NKAIN2, RLIM, DUSP4, GUCY2D, CHMP6, TFAP2D, RSPH3, MCM4, PPP1R2,
ARPC3, SIM1, SSPN, CFAP251, ART5, CXCL2, TEAD4, CTXN2, RPAP3, SPCS2, ARID3A, MRPS23, CTBP1, DEPDC7, FABP3, DRC9, FSIP1, FOXG1, RAMP1, ADRA2B, GRK1, MAP9, MEP1A, MARCO, IQCE,
OR1S1, ACAP2, TMCO5A, ANKRD28, PIWIL2, TMEM52, PEAK1, GPR61, MED10, TMEM183A, SFT2D2, TRAPPC3L, CYB561D2, BBOX1, L3HYPDH, C20orf173, GSX2, PTRH2, CADM2, CCDC185, CXCL16, NAGK, HYCC1, ELMO3, TRIM27,
PUM1, HEBP2, SMCO1, TMEM161B, CFAP300, LIMD1, MACO1, TEX46, DNAJB7, MID1, PRDM5, MYRF, SLPI, BMP1, GML, PLXNA2, PDE8A, RRM2, WDR74, GATA5, GP6, PRPF40B, EBPL, CAMK1D, RAD54L,
ALKBH8, EYA4, PTPN1, NUAK1, CDCA4, BRME1, GLT6D1, PMEPA1, TFAM, SPATA13, C12orf60, COPZ1, MYL12B, FOSL1, HS2ST1, SPATA31G1, COMMD3-BMI1, GTF3A, MICU2, R3HDM4, SARDH, DUSP14, DNAL1, PRPSAP1, PID1,
LIG4, TSHR, MKRN1, TGM5, AUNIP, TLR9, FLRT1, TARS1, PITX3, ARL15, NR5A1, KDM4D, ONECUT2, PPP1R9A, PLK3, PLEKHM1, PEBP4, EXOSC2, TTC12, PLA2G4F, RCOR2, FAM229B, TSSK4, PAK6, ZC2HC1B,
METTL14, FANCG, TMEM237, RINL, DBNL, PTBP2, RTL5, MRPS31, SEPHS1, TMPRSS7, GFRA3, CFAP52, RNF186, FANCI, CYP2U1, ETFDH, TRPM5, ZNF446, CYP17A1, NAT1, ZDHHC21, NCOA2, MRPL50, CDCA7, SULT1C2,
SEBOX, FILIP1, STX12, OR13G1, RIPK3, SLC23A3, ASB14, OR9Q1, ZNF25, LSM3, CD5L, MGAM, FOXJ3, KRTCAP2, IL18BP, MIXL1, DPYD, TMPRSS3, VIPR1, MOSPD2, TTC29, CCDC117, PLIN1, CCDC180, ZNF628,
SMIM5, EEF1B2, FCF1, B3GALT1, GABPA, VHL, SPATA7, LEMD3, ZNF605, VPS4A, KLRG1, TXN2, CSNK1G3, ZNF770, MAEL, P2RY1, CELSR3, DUSP3, ATP6V1E1, IL12RB1, KIF11, CRHR2, CFAP58, FGL1, HSD17B10,
CCDC71L, SPATA24, ENTREP1, RPS27A, USP7, SURF6, TLCD2, BEND3, IBSP, PRELID2, EMP3, BRCA2, METTL18, PJA2, CNMD, LSM10, OR4M1, NODAL, ANKRD39, NALCN, LRRC8D, EXOC3L1, MYO5B, ARPC1A, HAUS1,
SLCO1B3, ALDH1A3, DNAJA4, KRCC1, PPP1R15B, SYNPO, FAM76A, CMPK1, TGM6, POU4F1, VPS29, LMOD3, PHF6, PRSS41, NAGLU, NDUFS3, CPNE8, IGSF1, PPIL1, BYSL, ROS1, ASIC5, RHBDD1, ABHD12B, CEP55,
MAGEB1, IP6K2, ABHD2, PHRF1, MYG1, AVL9, MIA, RAPGEF6, PPP1R13B, C20orf141, PGPEP1L, CRYM, PNLIPRP1, CCNJ, SAT2, IGSF6, GLTPD2, RPAP1, ALOX12B, KIF21B, OR8D4, TPP2, MORN1, GARIN5A, SFXN2,
AP1G1, EVI2B, RAB11FIP3, NEK8, SOCS3, TARM1, WDR86, SNRPB2, JPT1, IFT22, BPIFB1, VMA22, EAF2, TNPO3, ANKS3, KRT32, AHSG, MCRS1, SYNC, EPS8L1, RRAS2, EFHD2, GPR22, PLA2G4A, MTCH1,
EIF2AK1, C1GALT1, JMJD4, PTGR1, TYRP1, STK38, SLC38A7, USP50, RIN3, MALL, ATP6V1A, ME2, WFDC5, RPA3, FZD9, ADORA3, ACER3, UPK3BL1, TVP23B, MAP3K10, PSMD8, ACMSD, NRM, CPA5, DNAH9,
C16orf86, TCTN2, ACTL6A, CCR10, MOSPD1, CNOT8, ZSCAN12, SNTG2, ANGEL2, PKD2L2, WWP2, SIPA1L3, ABCG2, ZFP36L2, RBBP9, MPZL3, NFATC1, MYO5C, LYPD4, MYL6B, NXN, HGH1, CFAP299, TOR2A, PHF21B,
PPIH, AP3B1, PRRC2B, IZUMO1R, TMIGD1, C6orf141, IFIT1, TMEM248, AGO1, STIL, NDUFAF8, NDUFA7, RBFOX1, CEP112
